Organism: Homo sapiens
Source: Gene Ontology annotations
Aspect: biological process
Evidence codes: IBA biological aspect of ancestor; IDA direct assay; IEA electronic annotation; IMP mutant phenotype; ISS sequence or structural similarity; TAS traceable author statement

Genes annotated directly (16):
- A0ABJ7H8I7: involved in, IEA
- DNM1L (dynamin 1L): acts upstream of or within, IMP PMID:23349293 | involved in, IMP PMID:18353969; IDA PMID:20850011; IMP PMID:21149567; IMP PMID:22265414; 7 more
- FIS1: involved in, IDA PMID:16118244; IDA PMID:17545159; IMP PMID:18353969; IDA PMID:18845145; 4 more
- GDAP1 (ganglioside induced differentiation associated protein 1): involved in, IDA PMID:15772096; IBA
- GTPBP8 (GTP binding protein 8): involved in, IMP PMID:37971521
- MFF: involved in, IMP PMID:18353969; IMP PMID:21149567; IDA PMID:23283981; IDA PMID:23530241; 1 more
- MIEF1: involved in, IMP PMID:29083303; IMP PMID:21701560
- MTFP1: involved in, IMP PMID:15985469; IBA
- MTFR1: involved in, ISS; IBA
- MTFR1L: involved in, IBA
- MTFR2: involved in, ISS; IBA; IEA
- MUL1: involved in, IMP PMID:18207745
- OPA1: involved in, TAS PMID:12509422
- PRKN (parkin RBR E3 ubiquitin protein ligase): involved in, ISS
- SLC25A46 (solute carrier family 25 member 46): acts upstream of or within, IMP PMID:27390132 | involved in, IDA PMID:26168012; IMP PMID:27543974; IBA
- UCP2 (uncoupling protein 2): involved in, ISS; IEA

GO term: mitochondrial fission
The division of a mitochondrion within a cell to form two or more separate mitochondrial compartments.
Identifier: GO:0000266
Synonyms: mitochondrial division
Parent terms: is a mitochondrion organization; is a organelle fission
Child terms with annotated genes: mitochondrial membrane fission (2)
